Organism: Homo sapiens
Source: ChEA3 tissue library, adipose
Content: genes co-expressed with the factor in samples of this tissue

Co-expressed genes (300):
BARX2, KRT17P2, ALOXE3, KRT15, KRT17P1, LCE4A, MYL3, KLK13, LCE5A, LCE2B, RP1-52J10.9, RP1-43O17.1, LCE2D, KRT13, LCE1D, KRT74, KRT76, KRT8P11, LCE1A, SERPINB12, LCE1C, LORICRIN, ACTG1P12, LCE1B, CNFN,
CRYBG2, MYH4, LIPK, CTD-2643K12.1, KRT6B, LCE1F, KRT75, KRT8P40, KRT4, RP11-342M1.6, MYH8, KRT32, LCE1E, GRHL3, RP11-120B7.1, KRT8P13, KRT73, SULT1D1P, HNRNPA1P51, ALOX12B, CSRP3, RP11-12M9.3, MYH13, ABCA12, AC006026.9,
KRT17P3, APOBEC2, RP11-397E7.2, KRT78, TNNC2, MYH6, GJA6P, RP11-697E2.7, PPIAP31, SERPINB5, CYP2A7, AC087499.5, XKRX, RP11-142L4.2, RP11-96J19.1, AC010894.4, SFN, ITGB1BP2, AC005077.7, GSTA5, ATP2A1, VSIG8, DHRS7C, RP11-220H4.6, NPM1P50,
KRT19, KRT2, KRT27, IMPDH1P4, RP11-716A19.3, SOX1, CAPNS2, RP11-352B15.5, RP11-37J13.1, MYH1, RP11-555H23.1, PPP1R3A, RP11-959F10.5, PSAT1P2, DSC1, HMGB3P27, DNAJC8P1, ACTA1, MYH7, RP11-747H12.4, RP11-190A12.7, TNNI3, RP11-744H18.1, TNNI2, ASB10,
CHCHD3P3, MYL7, RP11-361M4.1, RP11-561N12.1, CERS3, DPP3P1, POF1B, VDAC1P3, RP11-12M9.4, CH17-125A10.1, FARSBP1, RP11-758G22.1, CASQ1, CKM, CHCHD3P1, FDPSP1, EFL1P1, WIF1, ARL4AP1, RP11-215G15.4, RP4-654C18.1, OTOP3, RPS7P11, NECTIN4, RCC2P4,
GAPDHP44, AP000593.5, RP11-109P14.2, CACYBPP2, BPIFC, MYH2, DSG1, COX11P1, ACTN3, RP11-467N20.7, RP1-144F13.4, KRT89P, HSPE1P6, SOX2, RP3-352A20.1, SOX14, PPIAP11, PPP1R12BP1, RP6-99M1.1, FABP3P2, FNDC9, HMGB3P13, CKAP2P1, ZEB2P1, TGM3,
RPL31P35, AMPD1, CTD-2544L4.1, DPP3P2, RP11-293D9.2, CTB-23I7.2, BUB1B-PAK6, CYCSP1, RP11-411B10.5, RAD17P1, IGFBP1, AP000619.6, SDHDP2, RPS4XP20, GAPDHP65, GAS2L1P2, NPM1P37, KCNMB2, RP13-313G19.2, ALDOAP1, LMOD2, RP11-267D19.2, VDAC1P2, RP11-92K2.2, NDUFB9P2,
GAPDHP63, RP11-516A11.1, ZFYVE9P2, PRR13P4, NR2E1, RPL15P1, PVALB, RP5-1053E7.3, KRT16, RP1-261D10.1, ALDOAP2, THUMPD3P1, RP1-101G11.2, RPL23AP48, CYCSP38, RP11-12P19.2, RP11-672L10.5, GOT2P3, KRT8P20, IGBP1P3, BMI1P1, COPS5P1, RAB1C, UBE2D3P2, DNAJB1P1,
CTD-2561J22.1, RP11-524L6.2, PES1P2, RP3-507I15.1, TNRC18P2, GAPDHP51, NMD3P1, CTAGE12P, RP3-426I6.2, CTB-52I2.4, MTCO1P24, API5P1, KRT18P33, EEF1A1P24, RP11-30K9.7, PRMT1P1, RP11-322A17.1, GAPDHP37, RP11-44N17.1, DNAJC19P9, GMFBP1, AC005014.5, RP11-35N6.6, COX6CP16, IPPKP1,
VDAC1P11, CTD-2302E22.5, C1DP2, DYNLRB2, AC092569.2, EEF1A1P12, NUTF2P7, MYOZ1, ZFAND6P1, AC105402.3, UBE2NL, ABCD1P5, PA2G4P1, NAP1L1P2, RP11-344H11.5, TLK1P1, RP11-434I12.5, SERPINB11, FOXN3P1, GAPDHP41, RP4-570O12.2, AP000620.1, CTXN3, ACTG1P10, PKMP1,
MYBPHL, VDAC1P5, RP11-438O11.1, ANP32BP3, SPAG6, NPM1P49, RP11-42D20.1, KRT5, PAICSP2, HMGA1P6, CTA-714B7.4, OR7E162P, GAPDHP29, SLC8A2, EFNA3, SDR9C7, FAF2P1, PCNPP3, OTOP2, RP11-388B24.4, CTD-2538A21.1, RP4-595K12.2, HNRNPA1P74, CTC-260E6.2, AFG3L2P1,
IPO7P2, COL17A1, AC104131.1, RP11-109P14.8, AC104651.2, RP13-93L13.2, EEF1A1P16, AC092573.2, SMARCE1P1, IDE, HSPD1P2, NF1P3, RP11-718B12.1, PCGF7P, AC016772.4, CTAGE10P, RP11-325O24.2, ARHGAP42P1, RPL7AP38, KRT18P29, RP11-409C19.2, IMMTP1, AC007969.5, RPS4XP7, RPL17P37

Transcription factor: SOX21 (SRY-box transcription factor 21)
